GO term: positive regulation of reactive oxygen species biosynthetic process
Species: Arabidopsis thaliana
Database: Gene Ontology annotations
Description: Any process that activates or increases the frequency, rate or extent of reactive oxygen species biosynthetic process.
Identifier: GO:1903428
Synonyms: positive regulation of reactive oxygen species anabolism; positive regulation of reactive oxygen species biosynthesis; positive regulation of reactive oxygen species formation; positive regulation of reactive oxygen species synthesis; up regulation of reactive oxygen species anabolism; up regulation of reactive oxygen species biosynthesis
Parent terms: is a positive regulation of biosynthetic process; is a regulation of reactive oxygen species biosynthetic process; is a positive regulation of reactive oxygen species metabolic process
Regulates: positively regulates reactive oxygen species biosynthetic process
Child terms with annotated genes: positive regulation of hydrogen peroxide biosynthetic process (3)
Aspect: biological process
Evidence codes: IGI genetic interaction; IMP mutant phenotype; ISS sequence or structural similarity

Genes annotated directly (6):
- LHCB2.1 (photosystem II light harvesting complex protein 2.1): involved in, ISS
- RIPK (Protein kinase superfamily protein): acts upstream of or within, IMP (happens during response to molecule of fungal origin; happens during detection of fungus) PMID:39488762
- AT5G65300 (uncharacterized protein): involved in, IMP PMID:33281837
- LHCB2.2 (photosystem II light harvesting complex protein 2.2): involved in, IMP PMID:22143917
- LLG3 (LORELEI-LIKE-GPI ANCHORED PROTEIN 3): acts upstream of or within, IGI with LLG2 PMID:31541739
- LHCB2.3 (photosystem II light harvesting complex protein 2.3): involved in, ISS

Further genes annotated to more specific terms (3):
- AIRP1 (RING/U-box superfamily protein)
- AT4G20860 (FAD-binding Berberine family protein)
- RPH1 (resistance to phytophthora 1)
